Organism: Escherichia coli K-12
Source: Gene Ontology annotations
Aspect: biological process
Evidence codes: IEA electronic annotation

Genes annotated directly (1):
- tmaR (PTS system regulator TmaR): involved in, IEA

Further genes annotated to more specific terms (3):
- asmA (putative assembly protein AsmA)
- napD (NapA signal peptide-binding chaperone NapD)
- yhjG (AsmA family protein YhjG)

GO term: regulation of protein localization
Any process that modulates the frequency, rate or extent of any process in which a protein is transported to, or maintained in, a specific location.
Identifier: GO:0032880
Synonyms: regulation of cellular protein localisation; regulation of cellular protein localization; regulation of protein localisation
Parent terms: is a regulation of localization
Regulates: regulates intracellular protein localization
Child terms with annotated genes: regulation of establishment of protein localization (3); regulation of protein localization to cell tip (1); negative regulation of protein localization (1)
